acetolactate synthase activity
Xenopus tropicalis, Gene Ontology annotations

Catalysis of the reaction: H+ + 2 pyruvate = (2S)-2-acetolactate + CO2. Can also convert 2-oxobutanoate and pyruvate to (S)-2-ethyl-2-hydroxy-3-oxobutanoate.

Identifier: GO:0003984
Parent terms: is a transketolase or transaldolase activity
Aspect: molecular function
Evidence codes: IBA biological aspect of ancestor

Genes annotated directly (1):
- hacl2 (2-hydroxyacyl-CoA lyase 2): enables, IBA
